Set: phosphatidylinositol kinase activity (GO:0052742)
Species: Caenorhabditis elegans
Database: WormEnrichr library GO Molecular Function GeneRIF
Set type: genes linked to the term through PubMed papers that mention both

Genes (15):
- tbc-2 (PH domain-containing protein)
- csnk-1 (Casein kinase I gamma)
- mtm-1 (Phosphatidylinositol-3,5-bisphosphate 3-phosphatase mtm-1)
- egl-15 (Myoblast growth factor receptor egl-15;receptor protein-tyrosine kinase)
- ppk-1 (PIPK domain-containing protein)
- mtm-3 (Phosphatidylinositol-3,5-bisphosphate 3-phosphatase MTMR3)
- vps-34 (Phosphatidylinositol 3-kinase catalytic subunit type 3)
- sorf-2 (Suppressor of organelle fusion 2)
- acn-1 (Inactive angiotensin-converting enzyme-related protein)
- rab-5 (small monomeric GTPase)
- age-1 (Phosphatidylinositol 3-kinase age-1)
- par-1 (Serine/threonine-protein kinase par-1)
- sorf-1 (Suppressor of organelle fusion 1)
- daf-18 (Phosphatidylinositol 3,4,5-trisphosphate 3-phosphatase and dual-specificity protein phosphatase daf-18)
- cnt-1 (ANK_REP_REGION domain-containing protein;Arf-GAP with coiled-coil, ANK repeat and PH domain-containing protein 2;Truncated cnt-1)
